Organism: Xenopus tropicalis
Source: Gene Ontology annotations
Aspect: cellular component
Evidence codes: IBA biological aspect of ancestor; IEA electronic annotation

Genes annotated directly (3):
- pfdn4: part of, IEA; IBA
- pfdn6: part of, IEA; IBA
- picalm (phosphatidylinositol binding clathrin assembly protein): part of, IBA

Genes annotated directly: part of, IEA (4):
pfdn1, pfdn2, pfdn5, vbp1

GO term: prefoldin complex
A multisubunit chaperone that is capable of delivering unfolded proteins to cytosolic chaperonin, which it acts as a cofactor for. In humans, the complex is a heterohexamer of two PFD-alpha and four PFD-beta type subunits. In Saccharomyces cerevisiae, it also acts in the nucleus to regulate the rate of elongation by RNA polymerase II via a direct effect on histone dynamics.
Identifier: GO:0016272
Parent terms: is a protein-containing complex
